GO term: basal plasma membrane
Species: Xenopus laevis
Database: Gene Ontology annotations
Description: The region of the plasma membrane located at the basal end of the cell. Often used in reference to animal polarized epithelial membranes, where the basal membrane is the part attached to the extracellular matrix, or in plant cells, where the basal membrane is defined with respect to the zygotic axis.
Identifier: GO:0009925
Parent terms: is a plasma membrane region; part of basal part of cell
Child terms with annotated genes: basolateral plasma membrane (92)
Aspect: cellular component
Evidence codes: IEA electronic annotation; ISS sequence or structural similarity

Genes annotated directly (5):
- slc22a2.L (solute carrier family 22 (organic cation transporter), member 2 L homeolog): located in, IEA
- slc22a5.L (solute carrier family 22 member 5 L homeolog): located in, IEA
- slc22a6.S (solute carrier family 22 (organic anion transporter), member 6 S homeolog): located in, ISS; IEA
- slc22a8.S (solute carrier family 22 (organic anion transporter), member 8 S homeolog): located in, ISS; IEA
- abcc10.L (ATP binding cassette subfamily C member 10 L homeolog): located in, IEA

Further genes annotated to more specific terms (88):
- rhbg.S (Rh family B glycoprotein S homeolog)
- aqp4.L (aquaporin 4 L homeolog)
- lin7c.2.L (lin-7 homolog C, gene 2 L homeolog)
- slc16a7.L (solute carrier family 16 member 7 L homeolog)
- pkd2.L (polycystin 2, transient receptor potential cation channel L homeolog)
- aqp8.S (aquaporin 8 S homeolog)
- anxa1.L (annexin A1 gene 1 L homeolog)
- slc43a2.L (solute carrier family 43 (amino acid system L transporter), member 2 L homeolog)
- slc40a1.L (solute carrier family 40 (iron-regulated transporter), member 1 L homeolog)
- anxa1.2.L (annexin A1 gene 2 L homeolog)
- slc7a8.S (solute carrier family 7 member 8 S homeolog)
- cxadr.L (CXADR, Ig-like cell adhesion molecule L homeolog)
- slc39a14.S (solute carrier family 39 (zinc transporter), member 14 S homeolog)
- slc16a2.S (solute carrier family 16, member 2 (thyroid hormone transporter) S homeolog)
- kcnq1.S (potassium channel, voltage gated KQT-like subfamily Q, member 1 S homeolog)
- plpp3.L (phospholipid phosphatase 3 L homeolog)
- slc16a10.L (solute carrier family 16 member 10 L homeolog)
- slc16a10.S (solute carrier family 16 member 10 S homeolog)
- cd81.S (CD81 protein S homeolog)
- slc4a8.S (solute carrier family 4, sodium bicarbonate cotransporter, member 8 S homeolog)
- dstyk.S (dual serine/threonine and tyrosine protein kinase S homeolog)
- slc16a3.S (solute carrier family 16 member 3 S homeolog)
- slc39a14.L (solute carrier family 39 (zinc transporter), member 14 L homeolog)
- slc16a1.L (solute carrier family 16 member 1 L homeolog)
- kcnj16.L (potassium inwardly rectifying channel subfamily J member 16 L homeolog)
- slc16a3.L (solute carrier family 16 member 3 L homeolog)
- aqp8.L (aquaporin 8 L homeolog)
- atp2c2.S (ATPase, Ca++ transporting, type 2C, member 2 S homeolog)
- nlrc3.L (NLR family, CARD domain containing 3 L homeolog)
- hephl1.L (hephaestin like 1 L homeolog)
- lin7b.L (lin-7 homolog C L homeolog)
- slc6a12.L (solute carrier family 6 (neurotransmitter transporter), member 12 L homeolog)
- slc17a5.L (solute carrier family 17 member 5 L homeolog)
- palm.L (paralemmin L homeolog)
- slc4a7.L (solute carrier family 4, sodium bicarbonate cotransporter, member 7 L homeolog)
- kcnq1.L (potassium channel, voltage gated KQT-like subfamily Q, member 1 L homeolog)
- slco1b3.L (solute carrier organic anion transporter family member 1B3 L homeolog)
- anxa1.2.S (annexin A1 gene 2 S homeolog)
- plpp3.S (phospholipid phosphatase 3 S homeolog)
- slc4a4.L (solute carrier family 4 member 4 L homeolog)
- spef1.S (sperm flagellar 1 S homeolog)
- slc9a1.L (solute carrier family 9 member 1 L homeolog)
- slc9a1.S (solute carrier family 9 member 1 S homeolog)
- palm.S (paralemmin S homeolog)
- slc4a4.S (solute carrier family 4 member 4 S homeolog)
- slc4a1.L (solute carrier family 4 member 1 (Diego blood group) L homeolog)
- anxa1.S (annexin A1 gene 1 S homeolog)
- cd81.L (CD81 protein L homeolog)
- slc31a1.L (solute carrier family 31 (copper transporter), member 1 L homeolog)
- slc16a6.S (solute carrier family 16 member 6 S homeolog)
- atp2c2.L (ATPase, Ca++ transporting, type 2C, member 2 L homeolog)
- rhbg.L (Rh family B glycoprotein L homeolog)
- slc16a2.L (solute carrier family 16, member 2 (thyroid hormone transporter) L homeolog)
- slc16a6.L (solute carrier family 16 member 6 L homeolog)
- cxadr.S (CXADR, Ig-like cell adhesion molecule S homeolog)
- slc4a9.L (solute carrier family 4 member 9 L homeolog)
- slc31a1.S (solute carrier family 31 (copper transporter), member 1 S homeolog)
- slc16a1.S (solute carrier family 16 member 1 S homeolog)
- slc46a1.L (solute carrier family 46 (folate transporter), member 1 L homeolog)
- aqp3.S (aquaporin 3 (Gill blood group) S homeolog)
- nod2.L (nucleotide-binding oligomerization domain-containing protein 2 L homeolog)
- slco1b3.S (solute carrier organic anion transporter family member 1B3 S homeolog)
- slc29a2.L (solute carrier family 29 (equilibrative nucleoside transporter), member 2 L homeolog)
- slc5a3.S (solute carrier family 5 member 3 S homeolog)
- kcnj16.S (potassium inwardly rectifying channel subfamily J member 16 S homeolog)
- aqp2.S (aquaporin 2 S homeolog)
- abcc4.L (ATP binding cassette subfamily C member 4 L homeolog)
- slc19a1.L (solute carrier family 19 (folate transporter), member 1 L homeolog)
- slc4a1.S (solute carrier family 4 member 1 (Diego blood group)S homeolog)
- adcy8.S (adenylate cyclase 8 (brain) S homeolog)
- aqp3.L (aquaporin 3 (Gill blood group) L homeolog)
- lin7c.L (lin-7 homolog C L homeolog)
- aqp2.L (aquaporin 2 L homeolog)
- slc16a12.S (solute carrier family 16 member 12 S homeolog)
- slc29a1.L (solute carrier family 29 member 1 (Augustine blood group) L homeolog)
- slc7a8.L (solute carrier family 7 member 8 L homeolog)
- abcc5.L (ATP binding cassette subfamily C member 5 L homeolog)
- adcy8.L (adenylate cyclase 8 (brain) L homeolog)
- slc4a7.S (solute carrier family 4, sodium bicarbonate cotransporter, member 7 S homeolog)
- slc40a1.S (solute carrier family 40 (iron-regulated transporter), member 1 S homeolog)
- dio1.L (deiodinase, iodothyronine type 1 L homeolog)
- slc16a7.S (solute carrier family 16 member 7 S homeolog)
- slc43a2.S (solute carrier family 43 (amino acid system L transporter), member 2 S homeolog)
- vsig8.L (V-set and immunoglobulin domain containing 8 L homeolog)
- slc29a1.S (solute carrier family 29 member 1 (Augustine blood group) S homeolog)
- nod1.S (nucleotide binding oligomerization domain containing 1 S homeolog)
- slc5a3.L (solute carrier family 5 member 3 L homeolog)
- slc17a5.S (solute carrier family 17 member 5 S homeolog)
